# UCHL1

Organism: Homo sapiens
Source: miEAA, miRTarBase mature

microRNAs (5):
- hsa-miR-193b-3p
- hsa-miR-877-5p
- hsa-miR-218-5p
- hsa-miR-181a-5p
- hsa-miR-92a-3p
